Organism: Homo sapiens
Source: Enrichr library Enrichr Users Contributed Lists 2020
Set type: gene lists contributed by users
Resource: https://maayanlab.cloud/Enrichr

Genes (9):
CHRDL2, FOXN4, GPRC5D, IL10RA, POU5F1, POU5F1B, PPIF, SPRR1B, ZIC5

Gene set: XP8GY-3H
